Immunoglobulin G1k (IgG1k)
Therapeutic Target Database, clinical trial target



Drugs by highest clinical status
Phase 1: NKTT-120
